cfa-miR-92a
Canis lupus familiaris, miRDB v6.0

Method: targets predicted by MirTarget, scored from 50 to 100; a score above 80 is most likely real

Predicted targets, score 80 to 90 (106):
- ADAM23 (ADAM metallopeptidase domain 23)
- ATRX (ATRX chromatin remodeler)
- ATXN1 (ataxin 1)
- BSDC1 (BSD domain containing 1)
- C11H5orf24 (chromosome 11 C5orf24 homolog)
- C3AR1 (complement C3a receptor 1)
- CADM2 (cell adhesion molecule 2)
- CDCA7L (cell division cycle associated 7 like)
- CDK16 (cyclin dependent kinase 16)
- CEP41 (centrosomal protein 41)
- CFAP210 (cilia and flagella associated protein 210)
- CHKA (choline kinase alpha)
- CNEP1R1 (CTD nuclear envelope phosphatase 1 regulatory subunit 1)
- CNIH1 (cornichon family AMPA receptor auxiliary protein 1)
- CNTN1 (contactin 1)
- COL1A2 (collagen type I alpha 2 chain)
- CPEB2 (cytoplasmic polyadenylation element binding protein 2)
- DDX3X (DEAD-box helicase 3 X-linked)
- DUS2 (dihydrouridine synthase 2)
- DUSP10 (dual specificity phosphatase 10)
- DUSP5 (dual specificity phosphatase 5)
- DYNLT3 (dynein light chain Tctex-type 3)
- EFR3A (EFR3 homolog A)
- EVI5 (ecotropic viral integration site 5)
- FHL2 (four and a half LIM domains 2)
- FILIP1 (filamin A interacting protein 1)
- FKBP1A (FKBP prolyl isomerase 1A)
- FMR1 (Fragile X messenger ribonucleoprotein 1)
- FOSL2 (FOS like 2, AP-1 transcription factor subunit)
- FOXN2 (forkhead box N2)
- GATA2 (GATA binding protein 2)
- GFPT2 (glutamine-fructose-6-phosphate transaminase 2)
- GPR180 (G protein-coupled receptor 180)
- HIVEP1 (HIVEP zinc finger 1)
- IDH1 (isocitrate dehydrogenase (NADP(+)) 1)
- IRAK1 (interleukin 1 receptor associated kinase 1)
- ISCA1 (iron-sulfur cluster assembly 1)
- ITGA5 (integrin subunit alpha 5)
- ITGA6 (integrin subunit alpha 6)
- JOSD1 (Josephin domain containing 1)
- KIFBP (kinesin family binding protein)
- KNTC1 (kinetochore associated 1)
- LMBR1L (limb development membrane protein 1 like)
- LONRF3 (LON peptidase N-terminal domain and ring finger 3)
- LYST (lysosomal trafficking regulator)
- MAPK8 (mitogen-activated protein kinase 8)
- MFHAS1 (multifunctional ROCO family signaling regulator 1)
- MTMR9 (myotubularin related protein 9)
- MYCBP2 (MYC binding protein 2)
- NEFL (neurofilament light chain)
- NKPD1 (NTPase KAP family P-loop domain containing 1)
- NOL7 (nucleolar protein 7)
- NUP43 (nucleoporin 43)
- PCMTD1 (protein-L-isoaspartate (D-aspartate) O-methyltransferase domain containing 1)
- PDE10A (phosphodiesterase 10A)
- PDZD8 (PDZ domain containing 8)
- PER2 (period circadian regulator 2)
- PHF3 (PHD finger protein 3)
- PIAS4 (protein inhibitor of activated STAT 4)
- PIK3CA (phosphatidylinositol-4,5-bisphosphate 3-kinase catalytic subunit alpha)
- PITPNA (phosphatidylinositol transfer protein alpha)
- PKDCC (protein kinase domain containing, cytoplasmic)
- PLEKHA1 (pleckstrin homology domain containing A1)
- PLEKHG3 (pleckstrin homology and RhoGEF domain containing G3)
- PNISR (PNN interacting serine and arginine rich protein)
- POFUT4 (protein O-fucosyltransferase 4)
- PPP1R12C (protein phosphatase 1 regulatory subunit 12C)
- PRKAR1B (protein kinase cAMP-dependent type I regulatory subunit beta)
- PTGER4 (prostaglandin E receptor 4)
- RAB3C (RAB3C, member RAS oncogene family)
- RBM27 (RNA binding motif protein 27)
- RBPMS2 (RNA binding protein, mRNA processing factor 2)
- RGL1 (ral guanine nucleotide dissociation stimulator like 1)
- RIMS2 (regulating synaptic membrane exocytosis 2)
- RNF38 (ring finger protein 38)
- RRN3 (RNA polymerase I transcription factor RRN3)
- SERTAD3 (SERTA domain containing 3)
- SESN3 (sestrin 3)
- SH3D19 (SH3 domain containing 19)
- SLC25A16 (solute carrier family 25 member 16)
- SLC25A51 (solute carrier family 25 member 51)
- SNAPC1 (small nuclear RNA activating complex polypeptide 1)
- SNN (stannin)
- SNX31 (sorting nexin 31)
- SORT1 (sortilin 1)
- SSBP2 (single stranded DNA binding protein 2)
- STAT2 (signal transducer and activator of transcription 2)
- STRN3 (striatin 3)
- SYNJ1 (synaptojanin 1)
- TBL1XR1 (TBL1X/Y related 1)
- TCF21 (transcription factor 21)
- TGIF1 (TGFB induced factor homeobox 1)
- TMOD3 (tropomodulin 3)
- TOB2 (transducer of ERBB2, 2)
- TSC1 (TSC complex subunit 1)
- TTC9 (tetratricopeptide repeat domain 9)
- TULP4 (TUB like protein 4)
- UBXN4 (UBX domain protein 4)
- USP36 (ubiquitin specific peptidase 36)
- WARS1 (tryptophanyl-tRNA synthetase 1)
- WASL (WASP like actin nucleation promoting factor)
- WDFY3 (WD repeat and FYVE domain containing 3)
- WWP2 (WW domain containing E3 ubiquitin protein ligase 2)
- ZNF287 (zinc finger protein 287)
- ZNF385D (zinc finger protein 385D)
- ZNF827 (zinc finger protein 827)

Predicted targets, score 90 to 100 (64):
- OSBPL8 (oxysterol binding protein like 8)
- ITPRID2 (ITPR interacting domain containing 2)
- RHPN2 (rhophilin Rho GTPase binding protein 2)
- PTAR1 (protein prenyltransferase alpha subunit repeat containing 1)
- RNF180 (ring finger protein 180)
- DMXL1 (Dmx like 1)
- FNIP1 (folliculin interacting protein 1)
- KMT5B (lysine methyltransferase 5B)
- MIA3 (MIA SH3 domain ER export factor 3)
- C31H21orf91 (chromosome 31 C21orf91 homolog)
- FBN1 (fibrillin 1)
- IBTK (inhibitor of Bruton tyrosine kinase)
- TECPR2 (tectonin beta-propeller repeat containing 2)
- PIKFYVE (phosphoinositide kinase, FYVE-type zinc finger containing)
- CD69 (CD69 molecule)
- ITPR1 (inositol 1,4,5-trisphosphate receptor type 1)
- ARRDC3 (arrestin domain containing 3)
- EDEM1 (ER degradation enhancing alpha-mannosidase like protein 1)
- PTPRO (protein tyrosine phosphatase receptor type O)
- ZFC3H1 (zinc finger C3H1-type containing)
- PPCS (phosphopantothenoylcysteine synthetase)
- DOCK9 (dedicator of cytokinesis 9)
- SPRYD4 (SPRY domain containing 4)
- PCOLCE2 (procollagen C-endopeptidase enhancer 2)
- APPL1 (adaptor protein, phosphotyrosine interacting with PH domain and leucine zipper 1)
- TMF1 (TATA element modulatory factor 1)
- FXR1 (FMR1 autosomal homolog 1)
- ERGIC2 (ERGIC and golgi 2)
- NEFM (neurofilament medium chain)
- BTG2 (BTG anti-proliferation factor 2)
- HIPK3 (homeodomain interacting protein kinase 3)
- DCAF6 (DDB1 and CUL4 associated factor 6)
- PP2D1 (protein phosphatase 2C like domain containing 1)
- AARS1 (alanyl-tRNA synthetase 1)
- PTPRD (protein tyrosine phosphatase receptor type D)
- SGPP1 (sphingosine-1-phosphate phosphatase 1)
- DNAJB9 (DnaJ heat shock protein family (Hsp40) member B9)
- RFC4 (replication factor C subunit 4)
- B3GALT2 (beta-1,3-galactosyltransferase 2)
- UBE2W (ubiquitin conjugating enzyme E2 W)
- RAB23 (RAB23, member RAS oncogene family)
- ADAMTSL1 (ADAMTS like 1)
- GOLGA3 (golgin A3)
- USP28 (ubiquitin specific peptidase 28)
- HPS6 (HPS6 biogenesis of lysosomal organelles complex 2 subunit 3)
- PPP1R12A (protein phosphatase 1 regulatory subunit 12A)
- MAP1B (microtubule associated protein 1B)
- BLTP1 (bridge-like lipid transfer protein family member 1)
- BCAT2 (branched chain amino acid transaminase 2)
- CBLN4 (cerebellin 4 precursor)
- FBXW7 (F-box and WD repeat domain containing 7)
- MORC3 (MORC family CW-type zinc finger 3)
- SNX13 (sorting nexin 13)
- EPG5 (ectopic P-granules 5 autophagy tethering factor)
- FNIP2 (folliculin interacting protein 2)
- NEFH (neurofilament heavy chain)
- PPP1R37 (protein phosphatase 1 regulatory subunit 37)
- TEF (TEF transcription factor, PAR bZIP family member)
- NSF (N-ethylmaleimide sensitive factor, vesicle fusing ATPase)
- FAM20C (FAM20C golgi associated secretory pathway kinase)
- ARMC1 (armadillo repeat containing 1)
- DSC2 (desmocollin 2)
- UGP2 (UDP-glucose pyrophosphorylase 2)
- PRSS12 (serine protease 12)

Transcript models since retired from RefSeq, score 80 or more (359):
XM_005633287, XM_014106295, XM_005640594, XM_541589, XM_014106314, XM_005635352, XM_005627084, XM_014107995, XM_014106294, XM_014116969, XM_005616530, XM_014117468, XM_014106312, XM_005616923, XM_005616558, XM_005628959, XM_005628957, XM_005620083, XM_014119573, XM_005618187, XM_534280, XM_014109376, XM_005630112, XM_005623500, XM_546269,
XM_014112697, XM_014106605, XM_014118569, XM_014112600, XM_014121537, XM_014119552, XM_014121096, XM_014108546, XM_005635927, XM_014112604, XM_535424, XM_014115529, XM_014112603, XM_014118564, XM_005637936, XM_537352, XM_014110784, XM_014115530, XM_014106283, XM_014108600, XM_005640040, XM_014118559, XM_005627859, XM_014115525, XM_540978,
XM_005621925, XM_005624201, XM_014106497, XM_545352, XM_005617434, XM_535606, XM_014108914, XM_014114988, XM_014107993, XM_005627538, XM_005620763, XM_014120813, XM_014106303, XM_546290, XM_014110785, XM_014106305, XM_005636009, XM_014106289, XM_005637940, XM_005629168, XM_005640411, XM_014108384, XM_005636008, XM_005640474, XM_014118568,
XM_014119551, XM_005623507, XM_844815, XM_014119521, XM_014108918, XM_014106308, XM_014115536, XM_014117469, XM_014109683, XM_014108543, XM_005629169, XM_005637939, XM_014110788, XM_014106311, XM_014111060, XM_014107476, XM_005618188, XM_014115528, XM_014108899, XM_014119576, XM_014118558, XM_014107994, XM_014106301, XM_005638159, XM_005623010,
XM_536008, XM_005628729, XM_846431, XM_014113092, XM_005633255, XM_014114065, XM_014110382, XM_005626015, XM_014108544, XM_014119546, XM_014122446, XM_014118570, XM_014121097, XM_014118573, XM_005615545, XM_005626996, XM_014109681, XM_845041, XM_014110859, XM_014113099, XM_532872, XM_005631964, XM_005626816, XM_014111900, XM_005616920,
XM_014110563, XM_536337, XM_014106285, XM_005626014, XM_005615565, XM_014115017, XM_014112606, XM_014114022, XM_014109679, XM_014108385, XM_014119502, XM_005640473, XM_005627085, XM_005626153, XM_005637935, XM_014118567, XM_846737, XM_014108915, XM_014108688, XM_005637882, XM_014117756, XM_005641161, XM_014122030, XM_014119572, XM_003639531,
XM_014121158, XM_005630111, XM_005630964, XM_014107997, XM_843128, XM_014120421, XM_005629339, XM_014116967, XM_005626841, XM_014115526, XM_546518, XM_014112696, XM_014110380, XM_014122424, XM_014106304, XM_547027, XM_005627846, XM_005637937, XM_014111634, XM_851068, XM_005635626, XM_014114763, XM_014106306, XM_005627848, XM_005638474,
XM_014111149, XM_540737, XM_005641515, XM_014112695, XM_014116421, XM_014110566, XM_014118566, XM_014108389, XM_014121564, XM_541566, XM_005636010, XM_014118561, XM_005621980, XM_005631305, XM_005621919, XM_005629173, XM_014116422, XM_005635925, XM_534537, XM_014111635, XM_005624676, XM_014117861, XM_014116156, XM_014106315, XM_005626815,
XM_545293, XM_014113234, XM_014116420, XM_005618223, XM_014106742, XM_005627943, XM_546411, XM_005616913, XM_005628960, XM_005618246, XM_005627571, XM_536512, XM_014121159, XM_005638773, XM_005616916, XM_014117752, XM_014109680, XM_014118571, XM_014106284, XM_014113107, XM_005623501, XM_003434973, XM_005640037, XM_014113096, XM_005636011,
XM_539054, XM_014113112, XM_003432014, XM_014121702, XM_014117999, XM_005621922, XM_005623503, XM_014118170, XM_014112602, XM_014121584, XM_014108383, XM_005626657, XM_014120995, XM_014111163, XM_005633288, XM_005616906, XM_014107712, XM_536048, XM_014118574, XM_014113411, XM_005629384, XM_005616915, XM_005640038, XM_005633257, XM_005627854,
XM_005626811, XM_014119426, XM_005636003, XM_014121042, XM_014109378, XM_005616531, XM_005627853, XM_014115487, XM_014114432, XM_005620762, XM_014110564, XM_014106293, XM_014108387, XM_005629393, XM_536209, XM_005621282, XM_005627569, XM_014108390, XM_005630963, XM_005620800, XM_545196, XM_005626810, XM_005638775, XM_014107996, XM_014110615,
XM_014111065, XM_014117786, XM_005636006, XM_005636012, XM_014117754, XM_014108388, XM_014108542, XM_850902, XM_014111901, XM_014120814, XM_014122244, XM_005640475, XM_005620084, XM_014106307, XM_014108545, XM_014112605, XM_014106309, XM_005623505, XM_005628956, XM_014117753, XM_005634727, XM_005640472, XM_003435029, XM_014116157, XM_014121701,
XM_014109682, XM_005618245, XM_014106291, XM_014112077, XM_005636806, XM_014118560, XM_005627570, XM_005626812, XM_005641516, XM_535503, XM_014106287, XM_014106310, XM_005636004, XM_014112608, XM_848080, XM_005617432, XM_014106272, XM_014106302, XM_014120548, XM_014106286, XM_005623504, XM_857127, XM_014121015, XM_005616451, XM_005625176,
XM_014113961, XM_014115910, XM_014116968, XM_014117755, XM_005639941, XM_014121411, XM_005637817, XM_014112966, XM_541303, XM_014110787, XM_014121095, XM_545878, XM_014109725, XM_003434524, XM_014108917, XM_005616918, XM_014118123, XM_005623506, XM_014118563, XM_005627082, XM_014108386, XM_014113109, XM_005619241, XM_014108916, XM_005637938,
XM_005615566, XM_014117757, XM_014110567, XM_014118572, XM_014118562, XM_843331, XM_014115625, XM_014112601, XM_005619757
